GO term: sour taste receptor activity
Species: Homo sapiens
Database: Gene Ontology annotations
Description: Combining with soluble sour compounds to initiate a change in cell activity. These receptors are responsible for the sense of sour taste.
Identifier: GO:0033040
Parent terms: is a taste receptor activity
Aspect: molecular function
Evidence codes: IEA electronic annotation; ISS sequence or structural similarity

Genes annotated directly (2):
- PKD1L3 (polycystin 1 like 3, transient receptor potential channel interacting): contributes to, ISS
- PKD2L1 (polycystin 2 like 1, transient receptor potential cation channel): contributes to, ISS; IEA

Shown not to apply (1):
- PKD1L3 : enables, ISS
